Organism: Homo sapiens
Source: Gene Ontology annotations
Aspect: biological process
Evidence codes: IDA direct assay; IEA electronic annotation; NAS non-traceable author statement

Genes annotated directly (3):
- HS3ST4 (heparan sulfate-glucosamine 3-sulfotransferase 4): involved in, NAS PMID:9988767
- SULF1 (sulfatase 1): involved in, NAS PMID:12368295; IDA PMID:18687675; IDA PMID:19666466; IDA PMID:19822709; 1 more
- SULF2 (sulfatase 2): involved in, NAS PMID:12368295; IDA PMID:18687675; IEA

Further genes annotated to more specific terms (39):
HS3ST6, CSGALNACT1, IDS, EXT2, HS3ST2, XYLT2, EXTL1, EXTL3, GLCE, EXT1, HS3ST1, HS3ST5, EXTL2, SGSH, GNS, XYLT1, NAGLU, DSE, IDUA, HPSE2, HS6ST2, B4GALT7, GUSB, NDST2, SLC35D2,
HGSNAT, HS3ST3A1, HS6ST1, GPC1, B3GAT3, NDST1, HS2ST1, B3GALT6, HS3ST3B1, NDST4, UGDH, HS6ST3, HPSE, NDST3

GO term: heparan sulfate proteoglycan metabolic process
The chemical reactions and pathways involving heparan sulfate proteoglycans, which consist of a core protein linked to a heparan sulfate glycosaminoglycan. The heparan sulfate chain is composed of the repeating disaccharide unit beta-(1,4)-N-acetyl-D-glucosamine-alpha-(1,4)-hexuronic acid, the former being either sulfated or deacetylated on its amino group as well as sulfated on one of its hydroxyl groups, and the latter being a mixture of sulfated and nonsulfated D-glucuronic and L-iduronic acids.
Identifier: GO:0030201
Synonyms: heparan sulfate proteoglycan metabolism; heparan sulphate proteoglycan metabolic process; heparan sulphate proteoglycan metabolism
Parent terms: is a proteoglycan metabolic process
Child terms with annotated genes: heparan sulfate proteoglycan biosynthetic process (30); heparan sulfate proteoglycan catabolic process (12)
